# protein localization to kinetochore

Organism: Macaca mulatta
Source: Gene Ontology annotations
Aspect: biological process
Evidence codes: IBA biological aspect of ancestor; IEA electronic annotation

Any process in which a protein is transported to, or maintained at, the kinetochore.

Genes annotated directly (4):
- KNL1 (kinetochore scaffold 1): involved in, IBA; IEA
- MTBP (MDM2 binding protein): involved in, IBA
- SPDL1 (spindle apparatus coiled-coil protein 1): involved in, IEA; IBA
- ZWILCH (zwilch kinetochore protein): involved in, IEA; IBA

Genes annotated directly: involved in, IEA (6):
BUB3, CDK1, CHAMP1, IK, ZW10, AURKB

Further genes annotated to more specific terms (2):
KNTC1 RCC2

Identifier: GO:0034501
Synonyms: protein localisation to kinetochore
Parent terms: is a protein localization to chromosome, centromeric region; is a protein localization to condensed chromosome
Child terms with annotated genes: chromosome passenger complex localization to kinetochore (1); protein localization to kinetochore involved in kinetochore assembly (1)
